ETV3 (ETS variant transcription factor 3)
Homo sapiens, ChEA3 tissue library, heart

Content: genes co-expressed with the factor in samples of this tissue

Co-expressed genes (300):
DCAF1, SEC24B, NUP98, THRAP3, MED1, NUP153, GEMIN5, FOXJ3, RNF111, XPO7, WDR20, EPC2, CTNND1, SP1, USP7, ZNF318, CHD8, PPP4R3A, ICE1, PHF20, RNF38, TNKS, MSL2, BAZ1B, ANKRD17,
MED17, ZNF507, PPWD1, KBTBD2, RNF34, TPP2, NUP58, SIN3A, HIPK1, UBE4A, PRPF8, KMT5B, MTOR, SENP5, IPO8, DNAJC16, SUDS3, RCOR1, PRDM10, SYNRG, RPRD2, KANSL1, ZNF35, SNIP1, OTUD4,
POGK, EMSY, CRKL, LEMD3, FUBP1, LUZP1, TTI1, EIF4G2, FBXO34, SETD2, RAD54L2, CNOT6, PAXIP1, GATAD2B, WDR75, WAPL, OTUD3, ZSCAN25, NCBP1, GIGYF2, GON4L, DYRK1A, DHX8, POLR2B, FAM120B,
RBSN, U2SURP, SENP2, NOL8, HEATR6, POLR2D, STK35, ZKSCAN8, TLK2, STAU1, CCNT2, DDX18, RIMOC1, MAPK8, YTHDC2, LATS1, PAN3, HTT, RBM26, ZNF623, DROSHA, TMED8, PRDM15, OXSR1, LARS1,
KCTD3, NFYA, ZCCHC14, ANGEL2, CEP95, WDR35, POLR1B, BTBD7, DENND11, UTP20, ZBTB34, N4BP1, PHF12, RBM27, KLHL15, ZFR, ZNF532, NOM1, SECISBP2, BAG5, DUSP16, DEPDC5, TENT2, SUPT20H, DIDO1,
TTC17, GPATCH8, CTCF, KANSL2, RNF168, COG3, MAK16, NCBP3, RBM33, RBM12, ARMC8, TNRC6A, PRP4K, RBBP5, PRORP, CHD2, NR2C2, ALS2, PIK3R4, MED23, THAP12, FARP2, DDX42, ZNF326, MAP3K4,
ZNF236, ZBTB49, ZXDB, AHCTF1, SMU1, PHACTR4, ZNF207, SPIN1, CELF1, MED12, ZBTB33, NOL9, MSANTD2, SPTAN1, NIPBL, INTS2, ZNF592, NUP188, VEZF1, SF3B1, RNGTT, PPP4R1, ERC1, TOPBP1, MTNAP1,
EFCAB14, SLX4IP, ABI2, FAM120C, TCF12, INPP4A, CRNKL1, CDK13, PIP5K1A, DDHD2, PARP11, BPNT2, KIAA1143, ZNF16, COX15, ZNF317, NUP155, DMTF1, POLR3C, RBM28, EIF2S1, MTPAP, CDV3, TAF2, FNBP1L,
MRTFB, FAM193A, ZSCAN9, WDR48, SON, CDK5RAP2, RANBP2, ZFYVE9, CKAP5, NUP88, LSM14A, SOCS4, YTHDC1, RCBTB1, ZNF134, TJP1, NUP160, IPO9, MARCHF6, VEZT, GPBP1, CDC23, JADE3, ZFYVE26, AGFG1,
RNF4, ATL2, CNOT4, JMJD1C, WDFY2, TIMM10B, ECD, RSL1D1, LRCH1, PIK3C3, CEP89, CHD6, ELP3, PWWP2A, TRIT1, SCAF8, MAP2K4, CAPRIN1, PARN, OTULIN, MTRR, AREL1, ANAPC7, CSRNP2, ARHGEF7,
BTRC, ZSCAN29, SEC23IP, AP2B1, POLG2, MED14, WDR19, UBR5, SMYD4, ADGRL2, ATF2, MIDEAS, PLAA, AGO1, UBN2, TSR1, CDC27, RELCH, SMC1A, ZNF587, RRP1B, GEN1, CSTF1, CBLL1, EXOC8,
R3HDM1, RAB2B, AMBRA1, FBXO21, ZNF426, RFFL, TGFBRAP1, GABPB1, ELF2, SELENOI, RMP64, POLR3B, ZNF7, LUC7L, TASP1, NKRF, ITCH, ICE2, PRPF38A, MEX3C, ETV6, LARP1, TRAPPC10, ZNF700, USP38
